# cux1

Organism: Homo sapiens
Source: Harmonizome dataset GeneRIF Biological Term Annotations
Set type: biological term
Association: gene-biological term associations from literature-supported statements describing functions of genes
Measurement: association by literature curation

cut-like homeobox 1. The protein encoded by this gene is a member of the homeodomain family of DNA binding proteins. It may regulate gene expression, morphogenesis, and differentiation and it may also play a role in the cell cycle progession. Several alternatively spliced transcript variants encoding different isoforms have been identified.[provided by RefSeq, Feb 2011] (NCBI Entrez Gene Database, 1523)

Genes (12):
- AICDA (activation induced cytidine deaminase)
- CUX1 (cut like homeobox 1)
- E2F1 (E2F transcription factor 1)
- ECT2 (epithelial cell transforming 2)
- ELANE (elastase, neutrophil expressed)
- EN2 (engrailed homeobox 2)
- GRIA3 (glutamate ionotropic receptor AMPA type subunit 3)
- KIF23 (kinesin family member 23)
- NFIB (nuclear factor I B)
- PTTG1 (PTTG1 regulator of sister chromatid separation, securin)
- RACGAP1 (Rac GTPase activating protein 1)
- ZBTB16 (zinc finger and BTB domain containing 16)
